Organism: Homo sapiens
Source: CellMarker 2.0
Tissue: Esophagus
Condition: Esophageal Cancer

Marker genes (1):
- KIT (KIT proto-oncogene, receptor tyrosine kinase): experiment (PMID 33545035)

Cell type: Mast cell, Esophagus, Esophageal Cancer
Cell Ontology: CL:0000097
Papers: A pan-cancer single-cell transcriptional atlas of tumor infiltrating myeloid cells. Cell 2021 (PMID 33545035)
